# intracellular iron ion homeostasis

Organism: Danio rerio
Source: Gene Ontology annotations
Aspect: biological process
Evidence codes: IBA biological aspect of ancestor; IEA electronic annotation; IMP mutant phenotype; ISS sequence or structural similarity

A homeostatic process involved in the maintenance of a steady state level of iron ions within a cell.

Genes annotated directly (8):
- atp6v0d1 (ATPase H+ transporting V0 subunit d1): involved in, ISS
- slc40a1 (solute carrier family 40 member 1): acts upstream of or within, IMP PMID:27184405
- cyb561a3a (cytochrome b561 family, member A3a): involved in, ISS; IBA
- abcb7 (ATP binding cassette subfamily B member 7): involved in, ISS; IBA
- htt (huntingtin): acts upstream of or within, IMP PMID:17567778
- fbxl5 (F-box and leucine rich repeat protein 5): involved in, IEA; ISS
- vma22 (vacuolar ATPase assembly factor VMA22): involved in, ISS
- hamp (hepcidin antimicrobial peptide): involved in, IEA; IBA

Genes annotated directly: involved in, IEA (4):
- fthl30 (ferritin, heavy polypeptide-like 30)
- ncoa4 (nuclear receptor coactivator 4)
- hpxa (hemopexin a)
- fxn (frataxin)

Genes annotated directly: involved in, IBA (4):
- cyb561 (cytochrome b561)
- cybrd1 (cytochrome b reductase 1)
- glrx3 (glutaredoxin 3)
- iscub (iron-sulfur cluster assembly enzyme b)

Further genes annotated to more specific terms (1):
slc39a14

Identifier: GO:0006879
Synonyms: cellular iron ion homeostasis
Parent terms: is a intracellular monoatomic cation homeostasis; is a inorganic ion homeostasis
Child terms with annotated genes: iron import into cell (1)
